# CTD-2003C8.1

Organism: Homo sapiens
Source: miEAA, NPInter mature

microRNAs (1):
hsa-miR-106a-3p
